GO term: mating type switching
Species: Candida parapsilosis CDC317
Database: Gene Ontology annotations
Description: The conversion of a single-cell organism from one mating type to another by the precise replacement of a DNA sequence at the expressed mating type locus with a copy of a sequence from a donor locus.
Identifier: GO:0007533
Parent terms: is a mating type determination; is a reproductive process in single-celled organism
Child terms with annotated genes: gene conversion at mating-type locus (7); mating-type locus imprinting (1)
Aspect: biological process
Evidence codes: IEA electronic annotation

Genes annotated directly (3):
- RAD10 (Rad10p): acts upstream of or within, IEA
- RAD1 (ssDNA endodeoxyribonuclease): acts upstream of or within, IEA
- RAD51 (recombinase): acts upstream of or within, IEA

Further genes annotated to more specific terms (6):
CPAR2_107540, MSH2, MSH3, POL1, RAD50, YBL053
